GO term: cytoplasmic ribonucleoprotein granule
Species: Schizosaccharomyces pombe
Database: Gene Ontology annotations
Description: A ribonucleoprotein granule located in the cytoplasm.
Identifier: GO:0036464
Parent terms: is a ribonucleoprotein granule; part of cytoplasm
Child terms with annotated genes: P-body (33); cytoplasmic stress granule (41)
Aspect: cellular component
Evidence codes: IEA electronic annotation

Genes annotated directly (1):
- edc3 (mRNA-decapping enhancer Edc3): located in, IEA

Further genes annotated to more specific terms (63):
- puf3 (pumilio family RNA-binding protein Puf3)
- ste13 (DExD/H-box ATP-dependent RNA helicase DHH1)
- dcp1 (mRNA-decapping complex regulatory subunit Dcp1)
- moe1 (translation initiation factor eIF3d)
- SPOM_SPBC609.01 (Dis3-like exonuclease family protein)
- exo2 (exonuclease II Exo2)
- sus1 (SAGA complex deubiquitinating submodule subunit, TREX complex subunit Sus1)
- puf2 (pumilio family RNA-binding protein Puf2)
- not1 (CCR4-Not complex subunit Not1)
- slr1 (RNA-binding protein)
- dri1 (RNA-binding protein involved in heterochromatin assembly Dri1)
- asc1 (methionyl and glutamyl-tRNA synthetase cofactor)
- tif302 (translation initiation factor eIF3 core subunit b)
- lsm3 (U6 snRNP-associated protein Lsm3)
- vgl1 (vigilin)
- pby1 (tubulin-tyrosine ligase)
- rps1402 (40S ribosomal protein uS11)
- pdc1 (protein pdc1)
- not3 (CCR4-Not complex subunit Not3/5)
- pan2 (poly(A)-specific ribonuclease complex subunit Pan2)
- nhm1 (m7G(5')pppN diphosphatase)
- csx1 (RNA-binding protein Csx1)
- nrd1 (RNA-binding protein Nrd1)
- tif1 (translation initiation factor eIF4A Tif1)
- nxt3 (ubiquitin protease cofactor Nxt3)
- vts1 (RNA hairpin-binding protein)
- lsm4 (U6 snRNP-associated protein Lsm4)
- sts5 (Dis3L2-like 3'-5'-exoribonuclease)
- mei2 (RNA-binding protein Mei2)
- lsm1 (mRNA-decapping complex subunit Lsm1)
- ccr4 (CCR4-Not complex subunit Ccr4)
- eti1 (protein eti1)
- ath1 (ataxin-2-like protein)
- mpf2 (meiotic pumilio family RNA-binding protein Mpf2)
- sum2 (translation initiation inhibitor)
- dbp5 (ATP-dependent RNA helicase Dbp5)
- rar1 (methionine--tRNA (Met) ligase Rar1)
- gus1 (glutamate-tRNA ligase)
- crp79 (poly(A)-binding protein Crp79)
- sty1 (mitogen-activated protein kinase Sty1)
- tif45 (translation initiation factor eIF4E tif45)
- rcd1 (CCR4-NOT complex subunit Rcd1)
- not2 (CCR4-Not complex subunit Not2)
- cxr1 (splicing factor Cxr1)
- puf4 (RNA-binding protein)
- pabp (major poly(A) binding protein Pabp/Pab1)
- rps2201 (40S ribosomal protein uS8)
- dis32 (3'-5'-exoribonuclease Dis32)
- caf1 (CCR4-NOT core DEDD family RNase subunit Caf1)
- ubp3 (ubiquitin hydrolase Ubp3)
- cpn1 (caprin)
- sum1 (translation initiation factor eIF3i)
- nst1 (protein nst1)
- ulp2 (SUMO deconjugating cysteine peptidase Ulp2)
- puf1 (RNA-binding protein)
- rps901 (40S ribosomal protein S9)
- pdc2 (topoisomerase II-associated deadenylation-dependent mRNA-decapping factor)
- tif301 (translation initiation factor eIF3 core subunit a)
- tif471 (translation initiation factor eIF4G)
- lsm6 (U6 snRNP-associated protein Lsm6)
- rnp24 (RNA-binding protein Rnp24)
- rps2501 (40S ribosomal protein eS25)
- dcp2 (mRNA-decapping complex catalytic subunit Dcp2)
